Organism: Homo sapiens
Source: Human Phenotype Ontology gene annotations

Genes with this phenotype in their diseases (2):
- AUTS2 (activator of transcription and developmental regulator AUTS2): autism spectrum disorder due to AUTS2 deficiency (OMIM:615834, 3/10); Autism spectrum disorder due to AUTS2 deficiency (ORPHA:352490, frequent)
- MFF (mitochondrial fission factor): MFF-related encephalopathy due to mitochondrial and peroxisomal fission defect (ORPHA:485421, frequent)

Phenotype: Auditory sensitivity
Decreased tolerance to sound.
Identifier: HP:0025112
Synonyms: Noise sensitivity
Parent terms: is a Sensory hypersensitivity
